# regulation of Rac protein signal transduction

Organism: Rattus norvegicus
Source: Gene Ontology annotations
Aspect: biological process
Evidence codes: IBA biological aspect of ancestor; IEA electronic annotation; IMP mutant phenotype; ISO sequence orthology; ISS sequence or structural similarity

Any process that modulates the frequency, rate or extent of Rac protein signal transduction.

Genes annotated directly (12):
- Arf6 (ARF GTPase 6): involved in, IEA; ISO
- Arhgap17 (Rho GTPase activating protein 17): involved in, IBA
- Cadm4 (cell adhesion molecule 4): involved in, ISS; IBA; ISO
- Crk (CRK proto-oncogene, adaptor protein): involved in, IMP PMID:12198159; IEA
- Crkl (CRK like proto-oncogene, adaptor protein): involved in, IEA
- Dnm2 (dynamin 2): involved in, IMP PMID:14617821
- Gabarap (GABA type A receptor-associated protein): involved in, ISS; ISO
- Kbtbd6 (kelch repeat and BTB domain containing 6): involved in, ISO
- Kbtbd7 (kelch repeat and BTB domain containing 7): involved in, IBA; ISO
- Ogt (O-linked N-acetylglucosamine (GlcNAc) transferase): involved in, ISO
- Sh3bp1 (SH3-domain binding protein 1): involved in, IBA
- Ssx2ip (SSX family member 2 interacting protein): acts upstream of or within, ISO

Further genes annotated to more specific terms (31):
- Agrn (agrin)
- Src (SRC proto-oncogene, non-receptor tyrosine kinase)
- Pik3cg (phosphatidylinositol-4,5-bisphosphate 3-kinase, catalytic subunit gamma)
- Tns3 (tensin 3)
- Arhgef2 (Rho/Rac guanine nucleotide exchange factor 2)
- Mir21 (microRNA 21)
- Mir29b1 (microRNA 29b-1)
- Rtn4 (reticulon 4)
- Ccr7 (C-C motif chemokine receptor 7)
- Nf1 (neurofibromin 1)
- Wnt5a (Wnt family member 5A)
- Mir29b2 (microRNA 29b-2)
- Musk (muscle associated receptor tyrosine kinase)
- Camk2d (calcium/calmodulin-dependent protein kinase II delta)
- Lama1 (laminin subunit alpha 1)
- Fnta (farnesyltransferase, CAAX box, subunit alpha)
- Lrp4 (LDL receptor related protein 4)
- Kras (KRAS proto-oncogene, GTPase)
- Tek (TEK receptor tyrosine kinase)
- Mir29b-3 (microRNA mir-29b-3)
- Ccl19 (C-C motif chemokine ligand 19)
- Arhgap44 (Rho GTPase activating protein 44)
- Dynlt1 (dynein light chain Tctex-type 1)
- Stmn3 (stathmin 3)
- Arhgap24 (Rho GTPase activating protein 24)
- Auts2 (activator of transcription and developmental regulator AUTS2)
- Rasgrf1 (RAS protein-specific guanine nucleotide-releasing factor 1)
- Dag1 (dystroglycan 1)
- Pik3cb (phosphatidylinositol-4,5-bisphosphate 3-kinase, catalytic subunit beta)
- Dok7 (docking protein 7)
- Arap3 (ArfGAP with RhoGAP domain, ankyrin repeat and PH domain 3)

Identifier: GO:0035020
Parent terms: is a regulation of small GTPase mediated signal transduction
Regulates: regulates Rac protein signal transduction
Child terms with annotated genes: negative regulation of Rac protein signal transduction (9); positive regulation of Rac protein signal transduction (24)
